propionate-CoA ligase activity
Danio rerio, Gene Ontology annotations

Catalysis of the reaction: ATP + propanoate + CoA = AMP + diphosphate + propanoyl-CoA.

Identifier: GO:0050218
Parent terms: is a short-chain fatty acid-CoA ligase activity
Aspect: molecular function
Evidence codes: IBA biological aspect of ancestor; IEA electronic annotation

Genes annotated directly (4):
- acss1 (acyl-CoA synthetase short chain family member 1): enables, IEA
- acss2 (acyl-CoA synthetase short chain family member 2): enables, IEA
- acss2l (acyl-CoA synthetase short chain family member 2 like): enables, IEA
- acss3 (acyl-CoA synthetase short chain family member 3): enables, IEA; IBA
